Organism: Mus musculus
Source: DIANA-TarBase v9

Targets supported by HITS-CLIP (1):
- Setd1a (SET domain containing 1A)

microRNA: mmu-miR-3105-3p
